Charcot-Marie-Tooth disease type 2R
Homo sapiens, Orphanet rare diseases and associated genes

A rare autosomal recessive axonal hereditary motor and sensory neuropathy characterized by early-onset axial hypotonia, generalized muscle weakness, absent deep tendon reflexes and decreased muscle mass. Electromyography reveals decreased motor nerve conduction velocities with markedly reduced sensory and motor amplitudes.

Identifier: ORPHA:397968
Parent terms: is a Autosomal recessive axonal hereditary motor and sensory neuropathy

Associated genes (1):
- TRIM2 (tripartite motif containing 2): disease-causing germline mutation(s) (loss of function), PMID:23562820
